GO term: galacturonate biosynthetic process
Species: Arabidopsis thaliana
Database: Gene Ontology annotations
Description: The chemical reactions and pathways resulting in the formation of galacturonate, the anion of galacturonic acid.
Identifier: GO:0033481
Synonyms: galacturonate anabolism; galacturonate biosynthesis; galacturonate formation; galacturonate synthesis
Parent terms: is a monocarboxylic acid biosynthetic process
Aspect: biological process
Evidence codes: IBA biological aspect of ancestor; IGI genetic interaction; IMP mutant phenotype

Genes annotated directly (2):
- GAE1 (UDP-D-glucuronate 4-epimerase 1): acts upstream of or within, IGI with GAE6 PMID:26813622 | involved in, IBA
- GAE6 (UDP-D-glucuronate 4-epimerase 6): acts upstream of or within, IMP PMID:26813622 | involved in, IBA
